Organism: Aspergillus nidulans FGSC A4
Source: Gene Ontology annotations
Aspect: biological process
Evidence codes: IBA biological aspect of ancestor; IEA electronic annotation

Genes annotated directly (2):
- adk1 (adenylate kinase ADK1): involved in, IBA; IEA
- ANIA_00259 (adenylate kinase ADK2): involved in, IEA

GO term: ADP biosynthetic process
The chemical reactions and pathways resulting in the formation of ADP, adenosine 5'-diphosphate.
Identifier: GO:0006172
Synonyms: ADP anabolism; ADP biosynthesis; ADP formation; ADP synthesis
Parent terms: is a purine ribonucleotide biosynthetic process; is a purine ribonucleoside diphosphate biosynthetic process; is a ADP metabolic process
